Organism: Xenopus tropicalis
Source: Gene Ontology annotations
Aspect: biological process
Evidence codes: IBA biological aspect of ancestor

Genes annotated directly (3):
- cd163l1 (CD163 molecule like 1): involved in, IBA
- LOC101733428 (deleted in malignant brain tumors 1 protein-like): involved in, IBA
- LOC101733357: involved in, IBA

Further genes annotated to more specific terms (3):
- afdn (afadin, adherens junction formation factor)
- mtss1 (metastasis suppressor 1, gene 1)
- plekha7 (pleckstrin homology domain containing A7)

GO term: cell-cell junction maintenance
The maintenance of junctions between cells.
Identifier: GO:0045217
Synonyms: intercellular junction maintenance
Parent terms: is a cell junction maintenance; is a cell-cell junction organization
Child terms with annotated genes: adherens junction maintenance (3)
